CHEMBL436499
Homo sapiens, DSigDB

Evidence: Therapeutic Target Database

Inhibitor (4):
NPY1R, NPY2R, NPY4R, NPY4R2
